Organism: Mus musculus
Source: TFLink, small-scale evidence

Targets (10):
- Axin2 (axin 2): chromatin immunoprecipitation assay, inferred by curator [GTRD, TRRUST]; PMID 19074834, 29087512, 27924024
- Ezh2 (enhancer of zeste 2 polycomb repressive complex 2 subunit): chromatin immunoprecipitation assay, inferred by curator [GTRD, TRRUST]; PMID 23349306, 29087512, 27924024
- Gbx2 (gastrulation brain homeobox 2): chromatin immunoprecipitation assay, inferred by curator [GTRD, TRRUST]; PMID 23579270, 29087512, 27924024
- Gli1 (GLI-Kruppel family member GLI1): inferred by curator [TRRUST]; PMID 29087512, 23928057
- Hoxa9 (homeobox A9): chromatin immunoprecipitation assay, inferred by curator [GTRD, TRRUST]; PMID 19228930, 17183676, 29087512, 27924024
- Jund (jun D proto-oncogene, AP-1 transcription factor subunit): chromatin immunoprecipitation assay, inferred by curator [GTRD, TRRUST]; PMID 29087512, 27924024, 22327296
- Klrg1 (killer cell lectin-like receptor subfamily G, member 1): inferred by curator [TRRUST]; PMID 24157940, 29087512
- Mafa (MAF bZIP transcription factor A): inferred by curator [TRRUST]; PMID 24157940, 29087512
- Suv39h1 (suppressor of variegation 3-9 1): chromatin immunoprecipitation assay, inferred by curator [GTRD, TRRUST]; PMID 23579270, 29087512, 27924024
- Yap1 (yes-associated protein 1): chromatin immunoprecipitation assay, inferred by curator [GTRD, TRRUST]; PMID 27924024, 29087512, 24101467

Transcription factor: Men1 (multiple endocrine neoplasia 1)
